Organism: Macaca mulatta
Source: Gene Ontology annotations
Aspect: biological process
Evidence codes: IBA biological aspect of ancestor; IEA electronic annotation

Genes annotated directly (4):
- ENPP7 (ectonucleotide pyrophosphatase/phosphodiesterase 7): involved in, IEA
- PLA2G6 (phospholipase A2 group VI): involved in, IBA
- PRKCD (protein kinase C delta): involved in, IEA
- SPHK2 (sphingosine kinase 2): involved in, IEA

GO term: positive regulation of ceramide biosynthetic process
Any process that activates or increases the frequency, rate or extent of ceramide biosynthetic process.
Identifier: GO:2000304
Synonyms: positive regulation of ceramide anabolism; positive regulation of ceramide biosynthesis; positive regulation of ceramide formation; positive regulation of ceramide synthesis
Parent terms: is a positive regulation of sphingolipid biosynthetic process; is a regulation of ceramide biosynthetic process
Regulates: positively regulates ceramide biosynthetic process
